Organism: Mus musculus
Source: Alliance of Genome Resources curated wild-type expression
Aspect: anatomical structure

Genes expressed here (20):
- Cpm (carboxypeptidase M): (TS21, RNA in situ)
- Cxcl14 (C-X-C motif chemokine ligand 14): (TS21, RNA in situ)
- D930002L09Rik (RIKEN cDNA D930002L09 gene): (TS21, RNA in situ)
- Dkk1 (dickkopf WNT signaling pathway inhibitor 1): (TS21, RNA in situ)
- Dlx5 (distal-less homeobox 5): (TS21, RNA in situ)
- Dlx6os1 (distal-less homeobox 6, opposite strand 1): (TS21, RNA in situ)
- Dlx6os3 (distal-less homeobox 6, opposite strand 3): (TS21, RNA in situ)
- Dsc3 (desmocollin 3): (TS21, RNA in situ)
- Frzb (frizzled-related protein): (TS21, RNA in situ)
- Gja1 (gap junction protein, alpha 1): (TS21, RNA in situ)
- Hs3st3b1 (heparan sulfate (glucosamine) 3-O-sulfotransferase 3B1): (TS21, RNA in situ)
- Irs4 (insulin receptor substrate 4): (TS21, RNA in situ)
- Kcnab1 (potassium voltage-gated channel, shaker-related subfamily, beta member 1): (TS21, RNA in situ)
- Lef1 (lymphoid enhancer binding factor 1): (TS21, RNA in situ)
- Msx1 (msh homeobox 1): (TS21, RNA in situ)
- Msx2 (msh homeobox 2): (TS21, RNA in situ)
- Serpinb3b (serine (or cysteine) peptidase inhibitor, clade B (ovalbumin), member 3B): (TS21, RNA in situ)
- Syt13 (synaptotagmin XIII): (TS21, RNA in situ)
- Wif1 (Wnt inhibitory factor 1): (TS21, RNA in situ)
- Wnt5a (WNT family member 5A): (TS21, RNA in situ)

Structure: mesenchyme of distal genital tubercle of male
Identifier: EMAPA:29207
Parent terms: is a genital tubercle mesenchyme of male; part of distal genital tubercle of male
